Fatty Acid Metabolism R-HSA-8978868
Homo sapiens, Enrichr library Reactome 2022

Set type: genes taking part in a curated pathway
Resource: https://reactome.org/download-data

Genes (173):
ACOT1, HSD17B12, PPARD, ALOX5, PRKAG2, DECR1, PON3, MID1IP1, ACSL6, ACBD4, TBXAS1, PTGES, PECR, SLC25A1, KRTAP11-1, CYP2C8, MLYCD, SLC22A5, LTA4H, ACSF2, CYP2U1, CYP4A11, ACAA1, PTGS1, ACSF3,
ACAD10, CYP8B1, DECR2, ACOX2, FA2H, PON1, ACAD11, PLA2G4A, CROT, HSD17B3, CRAT, ECHS1, MMUT, OLAH, ACSL4, PTGES3, THRSP, ACOT6, MORC2, SCD, ALOX5AP, DPEP3, ECI2, ELOVL6, ELOVL3,
HAO2, ELOVL2, HACD1, ACSL5, CYP4F22, PTGES2, ACOT13, DPEP1, CYP2J2, CPT2, ACSL1, CYP2C19, ACOT9, HACD3, EHHADH, ACSM3, CYP1B1, EPHX2, ACOX1, PON2, PRKAB2, ACOT8, CYP4F11, ACADS, ACSBG1,
PRKAA2, ACACA, LTC4S, ALOX15B, GGT5, ALOX12B, HACD2, ACOT11, ECI1, TECRL, SLC25A17, RXRA, PTGDS, DPEP2, ACADVL, ABCC1, ALDH3A2, CPT1A, NDUFAB1, ELOVL7, SLC27A2, CYP4F3, ACBD7, CYP2C9, AWAT1,
AKR1C3, ACSL3, ALOX12, THEM5, SLC27A3, CYP4F2, PRXL2B, SYCP2, CBR4, ACADM, ELOVL4, ALOXE3, FAAH2, HTD2, CBR1, ABCD1, ACOT2, ACSM6, HSD17B4, ACOT12, CYP4F8, MECR, DBI, SCD5, PCCB,
GPX2, ACAA2, ACOT7, PTGS2, PTGR1, PTGIS, HPGDS, PHYH, NUDT19, THEM4, ELOVL5, TECR, ACOX3, GPX1, HSD17B8, MAPKAPK2, ACADL, HPGD, ALOX15, SLC25A20, GGT1, AMACR, GPX4, HADHA, ELOVL1,
PTGR2, ACLY, CYP1A2, MUSK, PCTP, ACSBG2, HADH, CYP4B1, PCCA, CYP4A22, MCEE, NUDT7, HADHB, MCAT, ACBD5, ACOXL, FADS2, CYP1A1, ACBD6, HACD4, FASN, ACOT4, PPT1
